GTEx eQTL 2025
Organism: Homo sapiens
Source: Harmonizome
Significance values for all gene-SNP pairs testing likelihood that SNP affects gene expression

FAHD1 (chr16_1843121_T_C_b38; SNP on Chromosome 16 (Genotype Tissue Expression, rs28780723))
MPZ (chr7_29335210_A_C_b38; SNP on Chromosome 7 (Genotype Tissue Expression, rs11764084))
HLA-B (chr6_31358155_G_A_b38; SNP on Chromosome 6 (Genotype Tissue Expression, rs9266262))
UTS2R (chr17_82373832_C_T_b38; SNP on Chromosome 17 (Genotype Tissue Expression, rs35373706))
ETNPPL (chr4_108801410_T_C_b38; SNP on Chromosome 4 (Genotype Tissue Expression, rs9631731))
CTDP1 (chr18_79681822_C_G_b38; SNP on Chromosome 18 (Genotype Tissue Expression, rs496281))
SRBD1 (chr2_45542031_C_A_b38; SNP on Chromosome 2 (Genotype Tissue Expression, rs2082876))
OVCH2 (chr11_7882689_A_G_b38; SNP on Chromosome 11 (Genotype Tissue Expression, rs112887298))
NELL2 (chr12_44842296_C_G_b38; SNP on Chromosome 12 (Genotype Tissue Expression, rs1506677))
OSGEP (chr14_20450086_T_C_b38; SNP on Chromosome 14 (Genotype Tissue Expression, rs3120072))
ADGRE1 (chr19_6861511_C_T_b38; SNP on Chromosome 19 (Genotype Tissue Expression, rs35413223))
NUPR1 (chr16_28539346_C_T_b38; SNP on Chromosome 16 (Genotype Tissue Expression, rs3785354))
TBC1D23 (chr3_100222984_G_C_b38; SNP on Chromosome 3 (Genotype Tissue Expression, rs7630257))
WDR62 (chr19_36092520_GA_G_b38; SNP on Chromosome 19 (Genotype Tissue Expression, rs59690923))
PI4KA (chr22_20856731_T_C_b38; SNP on Chromosome 22 (Genotype Tissue Expression, rs178065))
NUDCD3 (chr7_44363508_T_C_b38; SNP on Chromosome 7 (Genotype Tissue Expression, rs6965960))
L3HYPDH (chr14_59510514_T_C_b38; SNP on Chromosome 14 (Genotype Tissue Expression, rs112555934))
ZDHHC8 (chr22_20153539_C_A_b38; SNP on Chromosome 22 (Genotype Tissue Expression, rs4819869))
FLVCR2 (chr14_75648569_T_C_b38; SNP on Chromosome 14 (Genotype Tissue Expression, rs11159149))
AQP12B (chr2_240682770_C_T_b38; SNP on Chromosome 2 (Genotype Tissue Expression, rs4081909))
RHBDF2 (chr17_76482891_T_C_b38; SNP on Chromosome 17 (Genotype Tissue Expression, rs7209575))
WDR86 (chr7_151415535_T_C_b38; SNP on Chromosome 7 (Genotype Tissue Expression, rs4623330))
DSG3 (chr18_31443576_G_A_b38; SNP on Chromosome 18 (Genotype Tissue Expression, rs10048228))
TAX1BP1 (chr7_27728387_T_C_b38; SNP on Chromosome 7 (Genotype Tissue Expression, rs71539544))
STEAP2 (chr7_90191547_C_T_b38; SNP on Chromosome 7 (Genotype Tissue Expression, rs12667090))
SLC25A15 (chr13_40795522_C_T_b38; SNP on Chromosome 13 (Genotype Tissue Expression, rs1536805))
POM121 (chr7_72897807_G_T_b38; SNP on Chromosome 7 (Genotype Tissue Expression, rs10263853))
CLEC18A (chr16_70045684_C_T_b38; SNP on Chromosome 16 (Genotype Tissue Expression, rs200766919))
ADHFE1 (chr8_66466150_T_C_b38; SNP on Chromosome 8 (Genotype Tissue Expression, rs2357894))
TLE6 (chr19_2977601_C_G_b38; SNP on Chromosome 19 (Genotype Tissue Expression, rs17681742))
